# CAGUGGU

Organism: Arabidopsis thaliana
Source: miEAA, miRBase Seed family mature

microRNAs (1):
ath-miR5638b
